regulation of pyruvate kinase activity
Mus musculus, Gene Ontology annotations

Any process that modulates the frequency, rate or extent of pyruvate kinase activity.

Identifier: GO:1903302
Synonyms: regulation of ATP:pyruvate 2-O-phosphotransferase activity; regulation of phosphoenol transphosphorylase activity; regulation of phosphoenolpyruvate kinase activity
Parent terms: is a regulation of transferase activity
Aspect: biological process
Evidence codes: ISO sequence orthology; ISS sequence or structural similarity

Genes annotated directly (1):
- Jmjd8 (jumonji domain containing 8): involved in, ISS; ISO
